# GPR39 IDG GPCR ARCHS4 coexpression

Organism: Homo sapiens
Source: Enrichr library ARCHS4 IDG Coexp
Set type: genes whose expression correlates most with the named gene across public RNA-seq samples
Resource: http://amp.pharm.mssm.edu/archs4

Genes (299):
ABTB2, AC112229.1, ACCSL, ACTL8, ACTN4, ACVR1B, ADAD1, AKAP1, ALG1L15P, ALMS1, ALOXE3, AMBRA1, ANLN, ARB2BP, ARHGAP39, ARHGEF16, ARHGEF28, ASAP2, ASS1P11, ASTL, ATXN2L, AURKA, B3GNT3, BAIAP2, BAIAP2L1,
BCAR3, BCL2L10, BMP15, BMP6, BOD1, BTG4, C11orf40, C19orf67, CAPN2, CAVIN3, CCDC27, CCDC6, CCNB3, CCNP, CD151, CDC42BPB, CDCP1, CDH3, CEMIP2, CEP170B, CFAP58, CLDN4, CMTM4, CNOT11, CRYBG1,
CST2, CST4, CTD-3236F5.1, CTNNA1, CTNND1, DAG1, DCDC2, DCDC2C, DEPDC7, DLGAP5, DLST, DMRTB1, DNMT1, DOP1A, DPPA3, DPPA5, DTX2, EBLN1, EIF4E1B, EIF4ENIF1, ELOVL1, ENTREP1, EPHA2, EPS8L2, ESRP1,
EXT1, EZHIP, F2RL1, FAAP20, FAM13A, FAM220A, FAM222B, FERMT1, FIBCD1, FLNB, FOSL1, GABRR3, GBF1, GDF9, GEMIN5, GIPC1, GIT2, GNA11, GNA14, GRB7, GTF2A1L, H1-1, H1-8, HABP2, HAP1,
HAS3, HMGA1, HNRNPA1P8, HSF2BP, IGSF10, IPO8, IRF6, ITGA3, ITGB1, ITGB4, ITPR3, KCNK9, KDM1B, KHDC3L, KIAA1671, KPNA7, KRT16P2, KRT19, KRT7, LAD1, LAMB3, LGALS3BP, LIMA1, LMNA, LRP5,
LSR, MED16, MET, MGAT4B, MGAT5B, MICAL2, MKRN6P, MOS, MST1R, MTMR3, MVP, MYEOV, MYO1C, MYO1H, MYO5B, MYOF, NAA11, NANOS1, NCAPD2P1, NCEH1, NEO1, NHERF2, NHSL3, NIBAN2, NLRP11,
NLRP14, NLRP2, NLRP4, NLRP5, NLRP8, NLRP9, NPC1, NPIPB7, NPM2, NR3C2, NT5E, OOEP, OOSP1, OOSP2, OR8G5, OSBPL10, OSBPL2, OSMR, OTX2, PABPN1L, PADI6, PAIP1, PAXIP1, PCP4L1, PDE6C,
PDE8B, PHF8, PHLDA2, PITRM1, PIWIL3, PKM, PLAGL2, PLAU, PLCD3, PLEC, PLEK2, PLEKHA7, PLP2, PLXNB2, PNLDC1, PPP1R13B, PPRC1, PRDM10, PROSER1, PRR15, PRSS23, PSMD2, PTPN21, PTTG1, PTTG1IP,
PVR, PYGB, RASL11A, REC114, REXO1, RHOC, RHOD, RIPK4, RNF111, RNF38, ROS1, RP1-253B10.1, RP11-1109M24.13, RP11-12A20.6, RP11-382M14.1, RP11-638I8.1, RP11-723O4.6, RP11-748H22.1, RP3-454G6.2, RP5-1174J21.2, S100A16, SAP130, SAXO1, SBK3, SDC4,
SERINC2, SH2D4A, SHROOM2, SIN3A, SLC38A8, SLC52A2, SLC6A5, SLCO4A1, SOHLH2, SOX13, SOX30, SPATA2, SPDYC, SPINDOC, SPR, STEAP3, SUPT20HL2, SVOPL, TACC3, TARM1, TCF20, TCL1A, TDRD1, TECTA, TENT4A,
TENT5B, TET3, TICRR, TINAGL1, TLE6, TMED9, TMEM171, TMEM252, TMEM63B, TNFRSF12A, TNFRSF21, TPRXL, TRAM2, TRIM77, TTLL4, TUBA4B, TUBB7P, TUBB8, TUBB8B, TUBB8P10, TUBB8P11, TUBB8P6, TUBB8P7, TUBB8P8, TUBB8P9,
TUBBP5, TULP3, UBE2Q2, UNKL, USP2, USP35, VANGL1, WEE2, XAGE1A, XAGE1B, YBX2, ZAR1, ZAR1L, ZC2HC1B, ZDHHC5, ZHX3, ZNF155, ZNF215, ZNF840P, ZP1, ZP2, ZP3, ZP4, ZSWIM3
